O-phospho-L-serine:2-oxoglutarate transaminase activity
Sus scrofa, Gene Ontology annotations

Catalysis of the reaction: O-phospho-L-serine + 2-oxoglutarate = 3-phosphonooxypyruvate + L-glutamate.

Identifier: GO:0004648
Synonyms: O-phospho-L-serine:2-oxoglutarate aminotransferase activity
Parent terms: is a transaminase activity
Aspect: molecular function
Evidence codes: IEA electronic annotation

Genes annotated directly (1):
- PSAT1 (phosphoserine aminotransferase 1): enables, IEA
